# SMAD1

Organism: Homo sapiens
Source: Harmonizome dataset ChEA Transcription Factor Targets
Set type: transcription factor
Association: target gene-transcription factor associations from low-throughput or high-throughput transcription factor functional studies
Measurement: association by data aggregation

SMAD family member 1. The protein encoded by this gene belongs to the SMAD, a family of proteins similar to the gene products of the Drosophila gene 'mothers against decapentaplegic' (Mad) and the C. elegans gene Sma. SMAD proteins are signal transducers and transcriptional modulators that mediate multiple signaling pathways. This protein mediates the signals of the bone morphogenetic proteins (BMPs), which are involved in a range of biological activities including cell growth, apoptosis, morphogenesis, development and immune responses. In response to BMP ligands, this protein can be phosphorylated and activated by the BMP receptor kinase. The phosphorylated form of this protein forms a complex with SMAD4, which is important for its function in the transcription regulation. This protein is a target for SMAD-specific E3 ubiquitin ligases, such as SMURF1 and SMURF2, and undergoes ubiquitination and proteasome-mediated degradation. Alternatively spliced transcript variants encoding the same protein have been observed. [provided by RefSeq, Jul 2008] (NCBI Entrez Gene Database, 4086)

Genes (579):
A3GALT2, ACP6, ACP7, ACSL1, ACTR2, ACTRT3, ADAM23, ADAMTS14, ADGRE5, ADGRG5, ADIPOQ, ADNP, ADRB3, AEBP2, AGTRAP, ALDH1B1, ALG6, ALKBH4, ANKFN1, ANKLE2, ANKRD34A, ANKRD35, ANKRD6, ANO10, ANP32A,
AP3S1, APLN, APOC1, APOE, ARHGEF18, ARHGEF2, ARL15, ARPP19, ARRDC2, ARSA, ASCC1, ASPSCR1, ATG4C, ATP11B, ATP1B1, ATP9A, AUNIP, B3GNT2, B3GNT7, BACH1, BARX2, BAX, BBS1, BCAS2, BCLAF1,
BFSP2, BTBD9, BTN2A2, C10orf53, C16orf46, C17orf67, C2orf76, C9orf152, CASQ2, CBFA2T2, CC2D1A, CCDC102A, CCDC124, CCDC87, CCNT2, CD2BP2, CD300E, CD38, CD68, CDC25C, CDC42EP3, CDKN1B, CDSN, CDT1, CEL,
CELF3, CENPL, CERS6, CFAP206, CGNL1, CHD1, CHEK2, CHIC2, CHKA, CHKB, CIPC, CKAP4, CLCN6, CLDN1, CLDN3, CLDN4, CMKLR2, COBL, COL14A1, COX8A, CPSF4L, CRIPTO, CRMP1, CSAD, CSNK1E,
CSPG5, CSRP1, CTRL, DAPK3, DCUN1D3, DDC, DDIT4, DENND5B, DGKE, DIDO1, DLC1, DMTN, DNA2, DNAH14, DNAH2, DNAJB3P, DNMT1, DOCK7, DOK4, DRC5, DSE, DUOXA1, DUS2, E2F2, ECSCR,
EEF1B2, EEF2, EFHD1, EFNB3, EGR1, EHF, EIF4A1, EIF4A2, EIF4EBP1, ELAVL4, ENC1, ENDOG, ENPP3, EP400, EPOP, EPS8, ESRRB, ESYT1, ETL4, F13B, F2R, F2RL1, F2RL2, FAM124B, FAM3D,
FBLIM1, FBXL8, FBXL9P, FBXO15, FBXO5, FGF17, FGFR2, FHOD1, FKBP10, FKBP4, FNBP1, FREM2, FSCN1, FTL, FUBP3, FXYD6, G3BP2, GADD45G, GALK1, GAN, GATA1, GCSH, GEMIN7, GET4, GID8,
GJA1, GJC1, GLI2, GLOD5, GLS2, GLUD1, GLYCTK, GMEB2, GNAS, GOT1L1, GPA33, GPR19, GPX4, GRHL3, GRM4, GSN, GSX2, GTF2I, GTF3C3, GTF3C5, H1-1, H1-2, H1-3, H1-5, H1-6,
H2AC11, H2AC12, H2AC15, H2AC4, H2BC11, H2BC12, H2BC17, H2BC3, H3-3B, H3C1, H3C11, H3C3, H3C8, H4C12, H4C2, H4C3, H4C4, H4C6, H4C8, H4C9, HAP1, HAS2, HEXB, HNRNPAB, HNRNPR,
HOXB13, HPCA, HPGD, HRH2, HS6ST1, HSF4, HSP90AA1, HSP90AB1, HTR5A, ICAM1, ICAM4, ICAM5, ID3, IFITM1, IFITM2, IFITM5, IFNAR2, IL17RB, IL6ST, IMMP2L, INA, INO80, INSM1, IRF2BPL, ITFG2,
ITGA9, ITPKA, ITPRID1, JAM2, JARID2, KDM1A, KDM3B, KHDC3L, KHDRBS1, KIF21A, KIF5B, KIFC3, KIT, KLC4, KLF13, KLF2, KLF9, KLHDC3, KRTAP13-1, KRTAP13-2, LBH, LCAT, LEF1, LEKR1, LEMD1,
LEP, LIFR, LIME1, LRP10, LRRC2, LRRC34, LRRC52, LRRIQ4, LRRN2, LYRM1, MACROH2A2, MAFG, MAP1S, MAP4K4, MAPK9, MB, MBD3, MBTPS2, MCL1, MCM3, MEA1, MED23, MEOX1, MFSD2B, MICAL1,
MIP, MKRN1, MLLT6, MMP20, MMP9, MNAT1, MND1, MORC1, MPDU1, MREG, MRPL39, MRPL47, MRPL51, MRPL9, MS4A1, MSANTD3, MSH6, MTCL1, MTDH, MTHFD1L, MTMR12, MYBL2, MYCN, MYL6B, NCOR1,
NDUFAF1, NECTIN2, NFKBIA, NKX6-1, NMS, NODAL, NOL3, NONO, NOTUM, NR5A2, NTMT1, NTN1, NUCKS1, NUDT4, NXPH3, OAZ3, OR2H2, OR5AU1, ORC5, OSBPL10, OTX2, PAK4, PAQR7, PAQR8, PAWR,
PAXIP1, PCYT2, PDGFC, PECAM1, PEX6, PHAF1, PHC1, PHF21A, PHOX2B, PIAS3, PIGB, PIGZ, PIK3R5, PITHD1, PITPNM3, PKD2, PLEKHG4, PLEKHG6, PLPPR1, PLSCR1, PML, POLR1F, POLR1H, PON2, PORCN,
POU4F2, POU5F1, PPIA, PPM1F, PPP1R11, PPP1R21, PPP2R2D, PPP6C, PROM1, PRSS16, PSEN1, PSMB10, PSMB3, PSMD12, PSORS1C2, PTCH1, PTCH2, PTCRA, PTMA, PUS1, PYCR1, QKI, RAB14, RAB25, RAB42,
RAB6B, RAPGEF1, RBBP5, RBM14, RBMX, RBPJ, RBSN, RCC1, RCOR2, RD3, REEP3, REL, RESF1, RHOF, RIC8B, RIF1, RMND5B, RNF166, ROCK2, RPGRIP1, RPL41, RPL7L1, RPS6KC1, RRAGD, RRN3,
RUNX1T1, RUVBL2, S1PR2, SALL4, SAMD7, SAT2, SCHIP1, SCN5A, SCYL1, SENP3, SETD1B, SGK1, SHANK3, SHE, SHLD2, SIRT7, SIX1, SLAIN2, SLC12A4, SLC15A1, SLC17A2, SLC17A9, SLC20A1, SLC25A16, SLC25A4,
SLC25A45, SLC25A5, SLC2A1, SLC2A3, SLC31A2, SLC39A14, SLC41A3, SLC71A1, SLC7A7, SLC9A9, SMAD6, SMAD7, SMIM8, SOCS3, SOX2, SPAG6, SPATA4, SPATS1, SPC24, SPEN, SPMIP9, SPP1, SRL, SSR2, STMN1,
STYXL2, SULF2, SYNCRIP, SYT9, TAF5, TBC1D13, TBC1D25, TBX3, TCEA1, TCF3, TCP11L2, TDH, TEAD1, TEC, TFAP2C, TFCP2L1, THBS2, THTPA, TIGD2, TLNRD1, TMEFF1, TMEM108, TMEM131, TMEM154, TMEM184B,
TMEM263, TMEM270, TMEM37, TMEM81, TNFSF12-TNFSF13, TOMM40, TOP3B, TP53, TPD52, TRH, TRIM28, TRIM38, TRIM47, TRIM60, TRIM71, TRIP12, TRMT13, TRNAU1AP, TSC1, TSPAN14, TSPYL1, TUBA1A, TUBA1C, TUBB2A, TWF2,
TXLNG, TXNDC17, TXNIP, TXNL4A, UBA5, UBB, UBE2Z, UBXN2A, ULK1, UNC13D, UNK, UPP1, UQCR10, UQCR11, URI1, USO1, UTF1, VCF1, VNN3P, VPREB1, VWA3B, WASF2, WDR20, WRAP53, XPNPEP2,
XRCC1, YARS1, ZBED4, ZBTB37, ZBTB45, ZC3H11A, ZDHHC12, ZDHHC18, ZFHX2, ZFP1, ZFP36L1, ZFP37, ZFP57, ZGPAT, ZIC3, ZMAT5, ZMIZ2, ZNF219, ZNF280B, ZNF296, ZNF335, ZNF48, ZNF563, ZNF638, ZNF667,
ZNF740, ZNF771, ZNF780A, ZNFX1

Link: http://www.ncbi.nlm.nih.gov/gene/4086
